Pontine Microangiopathy and Leukoencephalopathy, Autosomal Dominant
Rattus norvegicus, Rat Genome Database disease ontology annotations

A form of cerebral small vessel disease (cSVD) resulting in the onset of recurrent ischemic strokes in the thirties or forties. Affected individuals develop progressive, cognitive and motor impairment, consistent with progressive multi-infarct dementia. Brain imaging shows lacunar infarcts, often with a pontine predilection, as well as diffuse leukoencephalopathy affecting various brain regions.

Identifier: DOID:9002417
Synonyms: DEMENTIA, HEREDITARY MULTI-INFARCT, SWEDISH TYPE; PADMAL
Parent terms: is a vascular disease; is a Leukoencephalopathies
Evidence codes: ISO sequence orthology

Genes annotated directly (2):
- Col4a1 (collagen type IV alpha 1 chain): ISO from OMIM; ISO from ClinVar PMID:17078022
- Kat6b (lysine acetyltransferase 6B): ISO from ClinVar PMID:25741868
